Organism: Homo sapiens
Source: Alliance of Genome Resources disease annotations
Evidence codes: IAGP association of genotype and phenotype

Associated genes (1):
- PTPRQ (protein tyrosine phosphatase receptor type Q): implicated, IAGP

Disease: autosomal recessive nonsyndromic deafness 84A
An autosomal recessive nonsyndromic deafness that is characterized by prelingual onset with moderate to profound, progressive hearing loss and has material basis in mutation in the PTPRQ gene on chromosome 12q21.
Identifier: DOID:0110529
Synonyms: autosomal recessive deafness 84; autosomal recessive deafness 84A; AUTOSOMAL RECESSIVE NONSYNDROMIC HEARING LOSS 84A; DEAFNESS, AUTOSOMAL RECESSIVE 84A, WITH VESTIBULAR DYSFUNCTION; DFNB84; DFNB84A
Parent terms: is a autosomal recessive nonsyndromic deafness
